Kinase: MKNK2 (MAPK interacting serine/threonine kinase 2)
Species: Homo sapiens
Database: KEA3, HIPPIE library
Content: binding partners from HIPPIE

Interacting proteins (43):
ADCK1 BAG6 BHLHE41 CD99L2 CELF1 CSTF2 CUL2 EIF4E EIF4G1 ELAVL1 ESR1 ESR2 EXOC3 HAUS7 KHSRP LRRK2 MAPK1 MAPK14 MAPK8 MIF MKNK2 MRRF NEAT1 NOLC1 NUDT21
PLXNA3 RAB11FIP2 RBM26 RBM4 RBX1 RICTOR SRPK1 SYMPK TCAM1P TRAP1 TRIM25 TUT7 USP15 VBP1 VHL WDR46 WWP2 ZMYM1
